Organism: Homo sapiens
Source: Harmonizome dataset GWASdb SNP-Disease Associations
Set type: disease
Association: gene-disease associations by manual GWAS curation
Measurement: genetic association by data aggregation from genome-wide association and other genetic association studies

Genes (14):
GC, NADSYN1, CYP2R1, FUT2, FFAR4, CYP4F2, DAB1, SCARB1, MS4A3, FUT6, RBFOX1, KMT2C, CLYBL, ADGRG5

Gene list: vitamin metabolic disorder
An inherited metabolic disorder resulting from a deficiency in vitamin or vitamin cofactor transport or metabolism. (Human Disease Ontology, DOID_0050718)
Link: http://jjwanglab.org/gwasdb/gwasdb2/gwasdb2/go_trait/DOID:0050718
